# GOBP_SECONDARY_PIRNA_PROCESSING

Organism: Mus musculus
Source: MSigDB 2026.2.Mm, GO biological process

secondary piRNA processing

Members (5):
- Ddx4 (DEAD box helicase 4)
- Gtsf1 (gametocyte specific factor 1)
- Piwil2 (piwi-like RNA-mediated gene silencing 2)
- Piwil4 (piwi-like RNA-mediated gene silencing 4)
- Tdrd12 (tudor domain containing 12)

Exact source: GO:0140965
